PEX16
Homo sapiens, Harmonizome dataset Pathway Commons Protein-Protein Interactions

peroxisomal biogenesis factor 16. The protein encoded by this gene is an integral peroxisomal membrane protein. An inactivating nonsense mutation localized to this gene was observed in a patient with Zellweger syndrome of the complementation group CGD/CG9. Expression of this gene product morphologically and biochemically restores the formation of new peroxisomes, suggesting a role in peroxisome organization and biogenesis. Alternative splicing has been observed for this gene and two variants have been described. [provided by RefSeq, Jul 2008] (NCBI Entrez Gene Database, 9409)

Link: http://www.ncbi.nlm.nih.gov/gene/9409
Set type: interacting protein
Association: protein-protein associations from low-throughput or high-throughput protein-protein interaction data
Measurement: association by data aggregation

Genes (56):
- TUBB2B (tubulin beta 2B class IIb)
- TUBG2 (tubulin gamma 2)
- ABCD3 (ATP binding cassette subfamily D member 3)
- LRPPRC (leucine rich pentatricopeptide repeat containing)
- TUBB (tubulin beta class I)
- GNPAT (glyceronephosphate O-acyltransferase)
- CAND1 (cullin associated and neddylation dissociated 1)
- MAX (MYC associated transcriptional regulator X)
- IQGAP2 (IQ motif containing GTPase activating protein 2)
- PEX3 (peroxisomal biogenesis factor 3)
- KIF11 (kinesin family member 11)
- TUBA1A (tubulin alpha 1a)
- TUBB6 (tubulin beta 6 class V)
- DNM1L (dynamin 1L)
- HSD17B4 (hydroxysteroid 17-beta dehydrogenase 4)
- CCT6A (chaperonin containing TCP1 subunit 6A)
- PEX2 (peroxisomal biogenesis factor 2)
- DYNC2H1 (dynein cytoplasmic 2 heavy chain 1)
- MAP2K2 (mitogen-activated protein kinase kinase 2)
- CCT7 (chaperonin containing TCP1 subunit 7)
- HNF4A (hepatocyte nuclear factor 4 alpha)
- TUBA4A (tubulin alpha 4a)
- MYC (MYC proto-oncogene, bHLH transcription factor)
- ATAD1 (ATPase family AAA domain containing 1)
- IMPDH2 (inosine monophosphate dehydrogenase 2)
- DHRS4 (dehydrogenase/reductase 4)
- CNOT1 (CCR4-NOT transcription complex subunit 1)
- DYNC1H1 (dynein cytoplasmic 1 heavy chain 1)
- DCTN1 (dynactin subunit 1)
- PEX5 (peroxisomal biogenesis factor 5)
- TUBB8 (tubulin beta 8 class VIII)
- TUBB4B (tubulin beta 4B class IVb)
- TUBB3 (tubulin beta 3 class III)
- TUBA1B (tubulin alpha 1b)
- TUBB2A (tubulin beta 2A class IIa)
- PEX1 (peroxisomal biogenesis factor 1)
- ARHGEF2 (Rho/Rac guanine nucleotide exchange factor 2)
- CNP (2',3'-cyclic nucleotide 3' phosphodiesterase)
- IQGAP1 (IQ motif containing GTPase activating protein 1)
- PEX26 (peroxisomal biogenesis factor 26)
- CCT2 (chaperonin containing TCP1 subunit 2)
- PEX14 (peroxisomal biogenesis factor 14)
- AGPS (alkylglycerone phosphate synthase)
- TCP11L1 (t-complex 11 like 1)
- PEX10 (peroxisomal biogenesis factor 10)
- DNM2 (dynamin 2)
- PEX13 (peroxisomal biogenesis factor 13)
- CCT5 (chaperonin containing TCP1 subunit 5)
- TAF1 (TATA-box binding protein associated factor 1)
- CCT4 (chaperonin containing TCP1 subunit 4)
- TTC1 (tetratricopeptide repeat domain 1)
- PEX19 (peroxisomal biogenesis factor 19)
- CCT8 (chaperonin containing TCP1 subunit 8)
- TUBB4A (tubulin beta 4A class IVa)
- FAR1 (fatty acyl-CoA reductase 1)
- TCP1 (t-complex 1)
